Rbm27
Mus musculus, miEAA, NPInter mature

microRNAs (5):
- mmu-miR-582-3p
- mmu-miR-539-3p
- mmu-miR-450a-2-3p
- mmu-miR-374b-3p
- mmu-miR-466l-3p
